Arrest Of Male Meiosis MP:0008261
Mus musculus, Enrichr library MGI Mammalian Phenotype Level 4 2024

Set type: genes associated with a phenotype
Resource: http://www.informatics.jax.org/

Genes (121):
- Agpat1 (1-acylglycerol-3-phosphate O-acyltransferase 1)
- Akap9 (A kinase anchor protein 9)
- Ar (androgen receptor)
- Atm (ataxia telangiectasia mutated)
- Bax (BCL2-associated X protein)
- Brdt (bromodomain, testis-specific)
- Bsg (basigin)
- C14ORF39
- C1ORF146
- C3ORF62
- Ccna1 (cyclin A1)
- Ccnb1ip1 (cyclin B1 interacting protein 1)
- Cdc14a (CDC14 cell division cycle 14A)
- Cep250 (centrosomal protein 250)
- Cga (glycoprotein hormones, alpha subunit)
- Cks2 (CDC28 protein kinase regulatory subunit 2)
- Cpeb1 (cytoplasmic polyadenylation element binding protein 1)
- Crem (cAMP responsive element modulator)
- Ddx4 (DEAD box helicase 4)
- Dmc1 (DNA meiotic recombinase 1)
- Dmrtb1 (DMRT-like family B with proline-rich C-terminal, 1)
- Dmrtc2 (doublesex and mab-3 related transcription factor like family C2)
- Dnmt3l (DNA methyltransferase 3-like)
- Eif4g3 (eukaryotic translation initiation factor 4 gamma, 3)
- Fbxo43 (F-box protein 43)
- Fkbp6 (FK506 binding protein 6)
- Gal3st1 (galactose-3-O-sulfotransferase 1)
- Gnpat (glyceronephosphate O-acyltransferase)
- Gnrh1 (gonadotropin releasing hormone 1)
- Gnrhr (gonadotropin releasing hormone receptor)
- Gtsf1 (gametocyte specific factor 1)
- H2ax (H2A.X variant histone)
- Hormad1 (HORMA domain containing 1)
- Hsp90aa1 (heat shock protein 90, alpha (cytosolic), class A member 1)
- Hspa4 (heat shock protein family A (Hsp70) member 4)
- Hspbp1 (HSPA (heat shock 70kDa) binding protein, cytoplasmic cochaperone 1)
- Ing2 (inhibitor of growth family, member 2)
- Kash5 (KASH domain containing 5)
- Kctd19 (potassium channel tetramerisation domain containing 19)
- Kif18a (kinesin family member 18A)
- Kiss1r (KISS1 receptor)
- Kl (klotho)
- Lmna (lamin A)
- M1ap (meiosis 1 associated protein)
- Majin (membrane anchored junction protein)
- Map2 (microtubule-associated protein 2)
- Map7 (microtubule-associated protein 7)
- Mcm8 (minichromosome maintenance 8 homologous recombination repair factor)
- Mcm9 (minichromosome maintenance 9 homologous recombination repair factor)
- Mcph1 (microcephaly, primary autosomal recessive 1)
- Mei1 (meiotic double-stranded break formation protein 1)
- Mei4 (meiotic double-stranded break formation protein 4)
- Meikin (meiotic kinetochore factor)
- Meioc (meiosis specific with coiled-coil domain)
- Meiosin (meiosis initiator)
- Mir202 (microRNA 202)
- Mlh1 (mutL homolog 1)
- Mgat2 (mannoside acetylglucosaminyltransferase 2)
- Morc1 (microrchidia 1)
- MORC2
- Mov10l1 (Mov10 like RISC complex RNA helicase 1)
- Msh5 (mutS homolog 5)
- Mybl1 (Myb proto-oncogene like 1)
- Ndc1 (NDC1 transmembrane nucleoporin)
- Nkapl (NFKB activating protein-like)
- Nr2c2 (nuclear receptor subfamily 2, group C, member 2)
- Nxf2 (nuclear RNA export factor 2)
- Piwil1 (piwi-like RNA-mediated gene silencing 1)
- Piwil2 (piwi-like RNA-mediated gene silencing 2)
- Piwil4 (piwi-like RNA-mediated gene silencing 4)
- Pold3 (polymerase (DNA-directed), delta 3, accessory subunit)
- PRDM7
- Prokr2 (prokineticin receptor 2)
- Psmc3ip (proteasome (prosome, macropain) 26S subunit, ATPase 3, interacting protein)
- Rad21l (RAD21-like (S. pombe))
- Rad51c (RAD51 paralog C)
- Ranbp9 (RAN binding protein 9)
- Rbmxl2 (RNA binding motif protein, X-linked-like 2)
- Rec8 (REC8 meiotic recombination protein)
- Rpl10l (ribosomal protein L10-like)
- Scai (suppressor of cancer cell invasion)
- Scmh1 (Scm polycomb group homolog 1)
- Setx (senataxin)
- SGO2
- SIAH1
- Sirt1 (sirtuin 1)
- Slc19a2 (solute carrier family 19 (thiamine transporter), member 2)
- Slc25a31 (solute carrier family 25 (mitochondrial carrier; adenine nucleotide translocator), member 31)
- Smc1b (structural maintenance of chromosomes 1B)
- Spast (spastin)
- Spata22 (spermatogenesis associated 22)
- Spdya (speedy/RINGO cell cycle regulator family, member A)
- Spo11 (SPO11 initiator of meiotic double stranded breaks)
- Stra8 (stimulated by retinoic acid gene 8)
- Stx2 (syntaxin 2)
- Sun1 (Sad1 and UNC84 domain containing 1)
- Syce1 (synaptonemal complex central element protein 1)
- Syce2 (synaptonemal complex central element protein 2)
- Sycp1 (synaptonemal complex protein 1)
- Sycp2 (synaptonemal complex protein 2)
- Sycp3 (synaptonemal complex protein 3)
- Tcfl5 (transcription factor-like 5 (basic helix-loop-helix))
- Tdrd12 (tudor domain containing 12)
- Tdrd5 (tudor domain containing 5)
- Tdrd9 (tudor domain containing 9)
- Tdrkh (tudor and KH domain containing protein)
- Terb1 (telomere repeat binding bouquet formation protein 1)
- Tesmin (testis expressed metallothionein like)
- Tex14 (testis expressed gene 14 intercellular bridge forming factor)
- Tex15 (testis expressed gene 15 meiosis and synapsis associated)
- Tex19.1 (testis expressed gene 19.1)
- Top6bl (TOP6B like initiator of meiotic double strand breaks)
- Topaz1 (testis and ovary specific PAZ domain containing 1)
- Trip13 (thyroid hormone receptor interactor 13)
- Tsc22d3 (TSC22 domain family, member 3)
- Ubb (ubiquitin B)
- Ubr2 (ubiquitin protein ligase E3 component n-recognin 2)
- Ythdc2 (YTH domain containing 2)
- Zcwpw1 (zinc finger, CW type with PWWP domain 1)
- Zfp541 (zinc finger protein 541)
- Zmym3 (zinc finger, MYM-type 3)
